# HMX2 human tf ARCHS4 coexpression

Organism: Homo sapiens
Source: Enrichr library ARCHS4 TFs Coexp
Set type: genes whose expression correlates most with the named gene across public RNA-seq samples
Resource: http://amp.pharm.mssm.edu/archs4

Genes (299):
MCM4, GATD3, BEX5, UBALD2, SUSD4, FAM76B, TIFA, XXBAC-BPG246D15.9, SPN, GOLGA8J, FBXO46, TIFAB, RRP1B, BUB3, TMC5, EIF3CL, IL1RAPL2, INSM1, NLGN4X, RP4-809F18.1, SPDYE12, H3C13, MCOLN2, H2BC12, GALNTL6,
NDUFAF4, LAMP5, PRMT2IP, HIC1, ZCCHC12, RPSAP15, ACTB, SCGN, H3C4, KSR2, UBE2V2, CD79A, ZBTB32, HS3ST5, H2AC14, H4C9, U2AF2, IRF4, TLR7, BAHCC1, TCEAL5, NSUN5, SLC6A4, EBI3, LRFN5,
H3C12, SUDS3P1, THOP1, ENOX1, RP11-173M1.5, MKI67, RPL23AP66, AC090602.2, ZBTB7C, PTAFR, ANP32A, PNMA6A, CCDC184, DCPS, LY75, MTHFD2P7, RP1-319M7.2, P2RY10, NECAP1, KIFC1, ORC1, TOMM20L, FRG2, RPL22L1, CXADRP2,
TRMT6, XTBD1, CD48, COX7A2P1, H2AC11, PALM2AKAP2, PKMYT1, KCNN2, HCG4P5, CBX5P1, CH507-9B2.1, H2BC4, INTS4P1, AGPAT5, TERF1, GOLGA8M, RALYL, HSPE1, TNFSF9, GOLGA8N, CD22, RP11-298C3.2, SEMA7A, MTA2, TUBB,
MEF2D, PTBP1, PARP1P1, RNASE10, H1-4, MS4A1, ULK4P2, CCDC172, NFKB2, AICDA, GALNT8, PSIP1, H2BC17, HNRNPAB, H2AC13, CTD-2200P10.1, CD70, RP11-490H24.5, GPR55, SLC12A8, PPAN-P2RY11, BTLA, BLK, DUSP2, SAMD10,
CELF4, GFI1, NUP210, H4C14, GRM2, TFEB, GCSAM, CCL22, PA2G4, SLC17A8, TNFRSF13B, ZNF300, H3C10, FEV, SAFB, PTMA, H3C7, CLECL1, HNRNPD, NEK6, PPP1R27, H2AC21, H2BC27P, POLR3G, TLR10,
LMNB1, SPRN, MARS2, GPR15, H4C16, ARSLP1, RP11-372E1.1, H2AC18, UBE2SP2, PALB2, H3C11, H3C3, PARP1, MSC, TNFSF11, MCM2, DAZAP1, GSDME, RP1-309K20.6, IP6K1, MRPS2, HLA-DRB1, TMEFF2, RRM2, BCL2,
H2BC11, AC002310.17, DCAF12L2, H3C15, LTB4R2, SIGLEC16, RNASEH1P1, RP1-34B20.21, NUP62, CR2, TSPAN33, HTR1E, FCRLA, ATAT1, MAGED4B, LRRC8E, ACTL6B, H3C14, H1-5, AIMP1P1, HLA-DQB1, TRAF4, HLA-DOA, FNBP1, MRPL20,
RUNX3, TRAF1, H2AC8, ZNF318, HASPIN, GRIP1, RPS10-NUDT3, PIK3R6, PAX5, CHCHD6, H2BC9, CLEC17A, ANKRD33B, CD80, RP11-54C4.2, RRP12, MARCKSL1, F8A2, C12orf43, HNRNPU, HMSD, IKZF2, EGR2, ANKRD35, RCC2,
THAP12P9, HNRNPA1P49, BTBD10P2, H1-3, RP13-383K5.4, TCEAL6, AHRR, PPAN, H3C8, PMS2P3, CD40, TNFRSF8, H2AC16, CIITA, IL21R, TMCC3, RPS4XP20, ADAM20, RFPL3, IRF5, MUC22, EXOC5P1, H2BC18, RP11-887P2.3, BRI3BP,
RP11-159H10.1, H3P4, KMT5AP1, PTPN6, RP11-403B2.10, H3C2, H2AC7, RP4-614O4.11, WNT10A, IL4I1, CHAMP1, MEF2B, MYO5BP1, BEX2, C20orf204, CHST1, SLC18A1, TNFRSF17, EIF1P3, HNRNPA1P4, LSM14B, RFTN1, H2AC15, EN1, FCER2,
PITX3, PRCC, PITX1, RP11-330H6.5, FABP5P11, SUGP2, MKNK2, ANGPTL6, BAX, PRMT1, ACTMAP, H2AX, NDN, NFKBIE, HMX3, SNRPA, CDK5, RGPD4, LY75-CD302, SCIMP, TUBAP2, MYO1G, CNPY1, NDUFB8
